# Macrophage, Colon

Organism: Homo sapiens
Source: CellMarker 2.0
Tissue: Colon
Condition: normal

Marker genes (2):
- CD68 (CD68 molecule): experiment (PMID 35139155)
- CD163 (CD163 molecule): experiment (PMID 35139155)

Cell Ontology: CL:0000235
Papers: Single-cell transcriptomic analysis of human colonic macrophages reveals niche-specific subsets. The Journal of experimental medicine 2022 (PMID 35139155)
